Gene set: MP_ANIRIDIA
Species: Mus musculus
Database: MSigDB 2026.2.Mm, Mammalian Phenotype Ontology
Description: abnormality in which there is only a rudimentary iris, due to the failure of optic cup growth
Exact source: MP:0005261

Members (5):
Pax6 Stk35 Tfap2a Mab21l1 Otx2
